Organism: Xenopus laevis
Source: Gene Ontology annotations
Aspect: biological process
Evidence codes: IEA electronic annotation

Genes annotated directly (1):
- rbks.L (ribokinase L homeolog): acts upstream of or within, IEA

GO term: D-ribose catabolic process
The chemical reactions and pathways resulting in the breakdown of D-ribose (ribo-pentose).
Identifier: GO:0019303
Synonyms: D-ribose breakdown; D-ribose catabolism; D-ribose degradation
Parent terms: is a D-ribose metabolic process; is a pentose catabolic process
